Organism: Homo sapiens
Source: ScType database
Tissue: Placenta

Expressed markers (15):
PKHD1L1, PPBP, ITGA2B, LINC00989, MPIG6B, RP11-930O11.1, DNM3, RP11-152K4.2, RP11-466L17.1, TUBB1, LINC00534, PF4, EGF, RP11-142C4.6, NRGN

Cell type: Megakaryocytes, Placenta
